# OVARIAN NEOPLASM

Organism: Homo sapiens
Source: Enrichr library ClinVar 2025
Set type: genes associated with a disease
Resource: https://www.ncbi.nlm.nih.gov/clinvar/

Genes (20):
PRKN, MSH6, MRE11, MSH2, SMARCA4, RRAS2, BRIP1, PALB2, NRAS, RAD51C, BRCA1, RAD51D, CDKN2A, PIK3CA, AKT1, PTEN, BRCA2, FZR1, PMS2, TP53
